Maturation of LSU-rRNA Fm Tricistronic rRNA Trans (GO:0000463)
Homo sapiens, Enrichr library GO Biological Process 2026

Set type: genes annotated to a Gene Ontology biological process
Resource: http://www.geneontology.org/

Genes (23):
- BOP1 (BOP1 ribosomal biogenesis factor)
- DDX18 (DEAD-box helicase 18)
- FTSJ3 (FtsJ RNA 2'-O-methyltransferase 3)
- LAS1L (LAS1 like ribosome biogenesis factor)
- MDN1 (midasin AAA ATPase 1)
- NOL9 (nucleolar protein 9)
- PAK1IP1 (PAK1 interacting protein 1)
- PELP1 (proline, glutamate and leucine rich protein 1)
- PES1 (pescadillo ribosomal biogenesis factor 1)
- PPAN (peter pan homolog)
- RBM34 (RNA binding motif protein 34)
- RPF2 (ribosome production factor 2 homolog)
- RPL35 (ribosomal protein L35)
- RPL37 (ribosomal protein L37)
- RPL7 (ribosomal protein L7)
- RPL7L1 (ribosomal protein L7 like 1)
- SENP3 (SUMO specific peptidase 3)
- TEX10 (testis expressed 10)
- URB1 (URB1 ribosome biogenesis factor)
- WDR12 (WD repeat domain 12)
- WDR18 (WD repeat domain 18)
- ZNHIT3 (zinc finger HIT-type containing 3)
- ZNHIT6 (zinc finger HIT-type containing 6)
